GO term: cellular developmental process
Species: Candida albicans SC5314
Database: Gene Ontology annotations
Description: A biological process whose specific outcome is the progression of a cell over time from an initial condition to a later condition.
Identifier: GO:0048869
Parent terms: is a cellular process; is a developmental process
Child terms with annotated genes: cell differentiation (41); cell development (35)
Aspect: biological process
Evidence codes: IMP mutant phenotype

Genes annotated directly (4):
- PDE2 (3',5'-cyclic-nucleotide phosphodiesterase): acts upstream of or within, IMP PMID:22621896
- EFG1 (KilA-N domain-containing central transcriptional regulator EFG1): acts upstream of or within, IMP PMID:17880264
- SET1 (histone methyltransferase): acts upstream of or within, IMP PMID:19555456
- FLO8 (Flo8p): acts upstream of or within, IMP PMID:22621896

Further genes annotated to more specific terms (40):
- OLE1 (stearoyl-CoA 9-desaturase)
- YOX1 (Yox1p)
- CST20 (mitogen-activated protein kinase kinase kinase kinase)
- CAALFM_C113690CA (SNAP receptor)
- MDS3 (Mds3p)
- NTH1 (alpha,alpha-trehalase NTH1)
- SUV3 (ATP-dependent RNA helicase)
- NRG1 (Nrg1p)
- CDA2 (chitin deacetylase)
- CMD1 (calmodulin)
- SCH9 (serine/threonine protein kinase)
- VPS11 (tethering complex subunit)
- SEC14 (phosphatidylinositol/phosphatidylcholine transfer protein)
- BMH1 (14-3-3 family protein)
- ISW2 (DNA translocase)
- PHHB (4a-hydroxytetrahydrobiopterin dehydratase)
- CLA4 (serine/threonine protein kinase)
- PGA4 (1,3-beta-glucanosyltransferase)
- RIM13 (Rim13p)
- HOG1 (mitogen-activated protein kinase)
- CDC11 (septin)
- DIT2 (putative cytochrome)
- RIM111
- HSE1 (ESCRT-0 subunit protein)
- IME2 (protein kinase)
- GRF10 (Grf10p)
- TPS1 (alpha,alpha-trehalose-phosphate synthase (UDP-forming) TPS1)
- PEP7 (Pep7p)
- VPS34 (phosphatidylinositol 3-kinase)
- CAALFM_C602190CA (serine/threonine/tyrosine protein kinase)
- SEC8 (exocyst subunit)
- RIM101 (alkaline-responsive transcriptional regulator)
- MTLALPHA2
- VPS17 (retromer subunit)
- RFG1 (HMG domain-containing transcriptional repressor)
- SSO2 (syntaxin)
- GOA1 (Goa1p)
- VPS27 (ESCRT-0 subunit protein)
- CDC10 (septin)
- CAALFM_C406650WA (sorting nexin 1)
